# positive regulation of macrophage fusion (GO:0034241)

Organism: Homo sapiens
Source: miEAA, GO Annotations indirect mature

microRNAs (33):
hsa-miR-1180-5p hsa-miR-1228-3p hsa-miR-1252-3p hsa-miR-125a-5p hsa-miR-126-3p hsa-miR-126-5p hsa-miR-140-5p hsa-miR-23a-3p hsa-miR-26b-5p hsa-miR-30a-5p hsa-miR-30b-5p hsa-miR-30c-5p hsa-miR-30d-5p hsa-miR-30e-5p hsa-miR-329-3p hsa-miR-335-5p hsa-miR-33a-5p hsa-miR-34a-5p hsa-miR-362-3p hsa-miR-3646 hsa-miR-373-3p hsa-miR-3941 hsa-miR-4495 hsa-miR-451b hsa-miR-452-5p
hsa-miR-4520-5p hsa-miR-4666a-5p hsa-miR-4799-5p hsa-miR-543 hsa-miR-603 hsa-miR-633 hsa-miR-7114-3p hsa-miR-8485
